Organism: Homo sapiens
Source: miEAA, MNDR precursor

microRNAs (83):
- hsa-mir-31
- hsa-mir-186
- hsa-let-7i
- hsa-mir-29a
- hsa-mir-134
- hsa-mir-34b
- hsa-mir-182
- hsa-mir-194-1
- hsa-mir-34a
- hsa-mir-138-1
- hsa-mir-422a
- hsa-mir-375
- hsa-mir-34c
- hsa-mir-125b-1
- hsa-mir-137
- hsa-mir-210
- hsa-mir-498
- hsa-mir-184
- hsa-mir-17
- hsa-mir-30a
- hsa-mir-204
- hsa-mir-373
- hsa-mir-148a
- hsa-mir-29b-1
- hsa-mir-451a
- hsa-let-7d
- hsa-mir-637
- hsa-mir-214
- hsa-mir-9-1
- hsa-mir-21
- hsa-mir-16-1
- hsa-mir-15a
- hsa-mir-141
- hsa-mir-107
- hsa-mir-22
- hsa-mir-563
- hsa-mir-200c
- hsa-mir-154
- hsa-mir-133a-1
- hsa-mir-29c
- hsa-mir-139
- hsa-mir-30b
- hsa-mir-106b
- hsa-mir-98
- hsa-mir-19a
- hsa-mir-100
- hsa-mir-198
- hsa-mir-25
- hsa-mir-325
- hsa-mir-197
- hsa-mir-205
- hsa-mir-132
- hsa-mir-1-1
- hsa-mir-155
- hsa-mir-628
- hsa-mir-206
- hsa-mir-93
- hsa-mir-149
- hsa-mir-124-2
- hsa-mir-148b
- hsa-mir-203a
- hsa-mir-338
- hsa-mir-874
- hsa-mir-372
- hsa-mir-331
- hsa-mir-181c
- hsa-let-7g
- hsa-mir-300
- hsa-mir-128-1
- hsa-mir-30e
- hsa-mir-200a
- hsa-mir-424
- hsa-mir-124-1
- hsa-mir-675
- hsa-mir-29b-2
- hsa-mir-191
- hsa-mir-363
- hsa-mir-181a-1
- hsa-mir-195
- hsa-let-7e
- hsa-mir-99a
- hsa-mir-26b
- hsa-mir-572

microRNA set: Head and neck squamous cell carcinoma
